positive regulation of sevenless signaling pathway
Drosophila melanogaster, Gene Ontology annotations

Any process that activates or increases the frequency, rate or extent of the sevenless signaling pathway.

Identifier: GO:0045874
Synonyms: positive regulation of sev signaling pathway; positive regulation of sevenless signalling pathway; up regulation of sevenless signaling pathway; up-regulation of sevenless signaling pathway; upregulation of sevenless signaling pathway
Parent terms: is a positive regulation of signal transduction; is a regulation of sevenless signaling pathway
Regulates: positively regulates sevenless signaling pathway
Aspect: biological process
Evidence codes: IDA direct assay; IEA electronic annotation; IGI genetic interaction; IMP mutant phenotype

Genes annotated directly (9):
- Csk (C-terminal Src kinase): involved in, IEA
- Dab (Disabled): involved in, IGI with sev PMID:9671493
- mask (multiple ankyrin repeats single KH domain): involved in, IGI with sev PMID:11782402
- PDZ-GEF (PDZ domain-containing guanine nucleotide exchange factor): involved in, IGI with cnk PMID:24899161
- Rap1 (Rap1 GTPase): involved in, IGI with sev PMID:22355117; IGI with cnk PMID:24899161
- spg (sponge): involved in, IMP PMID:23747680
- Src42A (Src oncogene at 42A): involved in, IDA PMID:15660123; IEA
- Src64B (Src oncogene at 64B): involved in, IGI with Raf PMID:18494562; IEA
- Usp47 (Ubiquitin specific protease 47): involved in, IGI with sev PMID:27552662
